Organism: Homo sapiens
Source: ChIP-Atlas target genes
Method: ChIP-seq peaks within 5 kb of the transcription start site, averaged over public experiments; at most 1,000 genes are listed

Genes ranked by mean peak score (10):
- RGPD2 (RANBP2 like and GRIP domain containing 2)
- RGPD1 (RANBP2 like and GRIP domain containing 1)
- MTRNR2L1 (MT-RNR2 like 1 (pseudogene))
- MTRNR2L8 (MT-RNR2 like 8 (pseudogene))
- MTRNR2L2 (MT-RNR2 like 2 (pseudogene))
- MSH3 (mutS homolog 3)
- DHFR (dihydrofolate reductase)
- MTRNR2L9 (MT-RNR2 like 9 (pseudogene))
- MTRNR2L10 (MT-RNR2 like 10 (pseudogene))
- COL23A1 (collagen type XXIII alpha 1 chain)

Factor: TCEAL8 (transcription elongation factor A like 8)
